Organism: Homo sapiens
Source: miEAA, NPInter mature

microRNAs (1):
hsa-miR-15b-5p

microRNA set: PXMP2
